Module: E2F transcription factor network (M8)
Species: Homo sapiens
Database: Blood transcription modules (Li and others, 2014)

Genes (18):
BRCA1, CCNA2, CDC25A, CDC6, CDCA5, CIP2A, E2F1, E2F2, ERCC6L, MELK, MTFR2, ORC1, ORC6, PARPBP, PCLAF, RAD54L, UBE2C, ZWINT
